Relations of Homo sapiens GTF2A2 in MSigDB transcription factor motif sets, through Pathway Commons

GTF2A2 controls expression of ABCA1; ABCC6; ABCG4; ACACA; ACTG2; ACTR1B; ADAM10; ADAM11; ADAMTS5; ADD3; ADIPOR2; ALDH3A1; ALX3; ANGPT1; ANKS1B; ANP32A; ANXA3; AP4M1; APC2; APPBP2; ARHGAP44; ARHGAP5; ARHGEF25; ARMCX6; ASCL1.
GTF2A2 controls expression of ATP1A2; ATP2A2; ATXN1; ATXN7L1; ATXN7L2; AXL; BAHD1; BAZ2A; BCAT2; BCL11A; BCL2L2; BCL6; BCL7A; BCL9L; BHLHE22; BIRC3; BMAL1; BMF; BORCS6; BTBD3; C1orf21; C2CD2L; CA10; CA14; CALM2.
GTF2A2 controls expression of CAPN1; CAPN3; CAPN5; CASKIN2; CATIP; CBFA2T2; CBX4; CBX6; CCDC88B; CCKAR; CCND1; CCND2; CD248; CD44; CDC14A; CDC25B; CDH3; CDIPT; CDK12; CDK15; CELF1; CELF4; CHD4; CHRDL1; CHRM1.
GTF2A2 controls expression of CHRND; CKAP4; CKMT1A; CKMT1B; CLUL1; CNN1; CNNM1; CNST; CNTN2; COL15A1; COL16A1; COL1A1; CORO1C; CRTC2; CRYAB; CS; CSPG4; CTNNBIP1; CYFIP1; CYGB; DCP1A; DDX5; DGKZ; DLX3; DNAJC7.
GTF2A2 controls expression of DPF3; DSCAM; DTX1; EDEM1; EED; EGR1; EHBP1; EIF5; ELAVL1; ELAVL3; EMILIN1; EMX2; ENTR1; EP300; EPB41; EPHA1; ERG28; ESRRG; ETHE1; ETV6; FAM20A; FBXO11; FBXO36; FCHSD2; FEV.
GTF2A2 controls expression of FFAR4; FGF11; FGF14; FGF17; FHL2; FKBP8; FLI1; FLYWCH1; FOSB; FOXA2; FOXB1; FOXE1; FOXG1; FOXP2; FRS3; FZD10; GABARAPL2; GAN; GATA3; GGN; GHDC; GJA1; GJC1; GNAS; GOLGB1.
GTF2A2 controls expression of GPC3; GPC4; GPR162; GPR19; GPX2; GSC; H2AZ1; HAND2; HAPLN3; HCAR1; HCFC1R1; HEXD; HEXIM1; HJV; HMG20B; HOXA2; HOXA9; HOXB1; HOXC10; HOXC11; HOXC5; HOXD11; HOXD8; HPSE2; HSPB2.
GTF2A2 controls expression of HTN1; HYAL2; ID3; IER2; IER3; IER5; IFRD1; IL10; IL11; IL22; IL34; INHA; INO80; INPPL1; IRAG1; IRS1; IRX5; ITCH; ITGA1; ITGA3; JAG1; JDP2; JMJD1C; JPH3; JUP.
GTF2A2 controls expression of KCNH3; KCNJ10; KCNQ4; KDELR2; KLC2; KLHL1; KLK7; KPNB1; KRT36; KRT72; KRTAP20-2; KRTCAP2; KTN1; LAMA3; LDB1; LEP; LHX6; LIN28A; LINC03122; LMNA; LMO3; LMO4; LRP1; LRP3; LRR1.
GTF2A2 controls expression of LUC7L; LYL1; MAF; MAFB; MANEAL; MAP4K3; MAPK10; MAPKAPK3; MAX; MCM7; MCTS1; MEIS1; MEIS2; MEOX1; MICAL2; MIR22HG; MLLT6; MMD; MMP15; MMP20; MPP2; MRC2; MS4A1; MSI1; MTA2.
GTF2A2 controls expression of MYCT1; MYH11; MYLK2; NAA60; NAB2; NCDN; NCOA6; NDRG2; NEUROD6; NEUROG3; NFATC4; NFIB; NFIX; NIN; NIPBL; NKIRAS2; NKRF; NKX2-1; NKX2-2; NLGN2; NLGN3; NNAT; NODAL; NPTN; NR1D1.
GTF2A2 controls expression of NR1H3; NR2F1; NR2F2; NR4A1; NRXN1; NUP54; NUTF2; NXPH3; OGFOD3; OSBPL6; OSR1; OTX1; P3H2; PABPN1; PAFAH1B1; PAX1; PAX2; PAX6; PAX9; PBX1; PCDH9; PCF11; PCGF2; PCSK4; PELI2.
GTF2A2 controls expression of PELO; PHF12; PHF13; PHF23; PHPT1; PI4KB; PIGR; PISD; PKP3; PLAG1; PLCB3; PLP1; PLXNC1; PMEPA1; PNPLA6; POLR1G; POU2F1; POU3F3; POU4F1; PPFIA2; PPIG; PPP1R9B; PPP2R5E; PRDM16; PRMT3.
GTF2A2 controls expression of PRMT8; PRPS1; PRRX1; PSMC3IP; PSME3; PTBP3; PTCH2; PTK2B; RAB35; RAB5B; RARG; RBBP4; RCOR2; REEP4; RFX5; RHBDL2; RHBDL3; RNF38; RNF44; ROCK2; RPS6KA5; S1PR1; SALL1; SAP130; SBSN.
GTF2A2 controls expression of SF1; SFRP1; SGCA; SH3BP5L; SHANK2; SIDT2; SIN3A; SIX1; SIX4; SIX5; SLC39A5; SLC7A10; SLC7A8; SLC9A9; SMARCB1; SMG7; SMURF2; SNCAIP; SOX13; SOX2; SOX3; SP7; SP8; SPRED2; SRF.
GTF2A2 controls expression of SRGN; SRPK2; SSH3; ST3GAL2; STAG2; STAT3; STK35; STRAP; STX10; STX1B; SUB1; SYNCRIP; SYT7; SZRD1; SZT2; TBCC; TCF12; TCF7L1; TEKT4; TFAP2B; TFAP4; TFB2M; TFEB; TGFB1; TGFB3.
GTF2A2 controls expression of THOC6; THRA; TLCD4; TMCO5A; TMEM184B; TMEM38A; TMEM86A; TNFSF12; TNFSF12-TNFSF13; TRIB1; TRIM28; TRIM46; TRPC5; TSC22D3; TSEN54; TSPAN2; TSPAN3; TTBK2; TUBB4A; UBTF; UBXN10; UNC119; UNC5C; UPF2; UTP18.
GTF2A2 controls expression of VAMP2; VASH1; VASP; VAX1; VIS1; VPS13C; VSIG2; WDFY2; WDR81; WDTC1; WNK4; XPO1; YPEL4; YRDC; YWHAZ; ZBTB47; ZBTB8OS; ZIC2; ZMYM4; ZMYND8; ZNF143; ZNF263; ZNF579; ZNF580; ZNF644.
GTF2A2 has its expression controlled by ELK1; GABPA; GABPB1; GABPB2; LEF1.